Organism: Mus musculus
Source: Enrichr library Allen Brain Atlas 10x scRNA 2021
Set type: marker genes of a cell type
Resource: https://portal.brain-map.org/

Up-regulated or higher (38):
Acvr2a Apaf1 Arhgap6 C2cd2l Chst9 Efnb2 Fam171a1 Fam3c Foxo1 Hrk Hspa2 Kcnj4 Klhdc1 Lcorl Limd2 Lrrfip2 Map7 Mapk3 Nectin1 Nxpe4 Pgap1 Pkib Plxnc1 Prkar2b Ptpro
Rab40b Rfx3 Rnf169 Sh3kbp1 Slc16a7 Socs2 Spcs1 Spint2 Tmed7 Trak1 Ube2e3 Ypel2 Zfyve28

Down-regulated or lower (8):
Dlc1, Dnm3, Efhd2, Frmpd4, Pde4d, Rph3a, Satb2, Sox5

Set: Mouse 165 L2/3 IT ENTl
